Organism: Mus musculus
Source: Gene Ontology annotations
Aspect: biological process
Evidence codes: IDA direct assay; IMP mutant phenotype

Genes annotated directly (1):
- Slc10a4 (solute carrier family 10 (sodium/bile acid cotransporter family), member 4): involved in, IDA (occurs in dopaminergic synapse; occurs in striatum) PMID:25176177; IMP (occurs in dopaminergic synapse; occurs in striatum) PMID:25176177

GO term: regulation of neurotransmitter loading into synaptic vesicle
Any process that modulates the frequency, rate or extent of neurotransmitter loading into synaptic vesicles.
Identifier: GO:0099162
Synonyms: regulation of neurotransmitter uptake into synaptic vesicle; regulation of synaptic vesicle neurotransmitter loading
Parent terms: is a regulation of neurotransmitter transport; is a regulation of synaptic vesicle cycle
Regulates: regulates neurotransmitter loading into synaptic vesicle
